extraembryonic blood vessel
Mus musculus, Alliance of Genome Resources curated wild-type expression

Identifier: EMAPA:32734
Parent terms: part of extraembryonic vascular system
Child terms with annotated genes: allantois blood vessel (6)
Aspect: anatomical structure

Genes expressed here (14):
- Ahnak (AHNAK nucleoprotein): (TS15, immunohistochemistry) PMID:14516657
- Akt1 (Akt serine/threonine kinase 1): (TS22, immunohistochemistry) PMID:12783884
- Cd34 (CD34 antigen): (TS24, RNA in situ) PMID:7538181; (TS25, immunohistochemistry) PMID:22275534
- Ecscr (endothelial cell surface expressed chemotaxis and apoptosis regulator): (TS15, RNA in situ) PMID:19416853
- Fn1 (fibronectin 1): (TS15, immunohistochemistry) PMID:7526952
- Inhbb (inhibin beta-B): (TS20, immunohistochemistry) PMID:17071781
- Itga4 (integrin alpha 4): (TS15, immunohistochemistry) PMID:7526952
- Kdr (kinase insert domain protein receptor): (TS12, knock-in reporter) PMID:28389228; (TS13, knock-in reporter) PMID:19272373; 5 more
- Pecam1 (platelet/endothelial cell adhesion molecule 1): (TS15, immunohistochemistry) PMID:17826737; (TS15, immunohistochemistry) PMID:16963017; 9 more
- Prl8a2 (prolactin family 8, subfamily a, member 2): (TS22, RNA in situ) PMID:26119969
- Rasip1 (Ras interacting protein 1): (TS13, RNA in situ) PMID:19272373
- Stab1 (stabilin 1): (TS15, RNA in situ) PMID:15907457
- Vhl (von Hippel-Lindau tumor suppressor): (TS17, immunohistochemistry) PMID:9256442
- Vim (vimentin): (TS23, immunohistochemistry) PMID:28935707; (TS20, immunohistochemistry) PMID:28935707

Further genes annotated to more specific terms (3):
Asb4, Vwf, Tie1
